Set: TG(20:5(5Z,8Z,11Z,14Z,17Z)/18:4(6Z,9Z,12Z,15Z)/20:5(5Z,8Z,11Z,14Z,17Z))
Species: Homo sapiens
Database: Harmonizome dataset HMDB Metabolites of Enzymes
Link: http://www.hmdb.ca/metabolites/HMDB55781
Set type: metabolite
Association: protein-metabolite associations by manual literature curation
Measurement: association by literature curation

Genes (34):
APOA1, APOA4, APOA5, APOB, APOC3, APOE, CD36, CEL, CES1, CETP, CPT1A, CPT1B, CPT2, DGAT1, DGAT2, LIPA, LIPC, LIPE, LIPF, LIPG, LPL, MGLL, MOGAT1, MOGAT2, MOGAT3,
MTTP, P4HB, PLB1, PNLIP, PNLIPRP1, PNLIPRP2, PNPLA3, PNPLA4, SLC27A1
